Organism: Homo sapiens
Source: miEAA, miRTarBase mature

microRNAs (1):
hsa-miR-335-5p

microRNA set: TP53AIP1
